Regulator (lncRNA or gene): CASC9-1
Species: Homo sapiens
Database: LncTarD

Positively regulated targets (1):
- miR-383-5p: Cervical squamous cell carcinoma, sponge, cell proliferation(+);cell migration(+);cell invasion(+);apoptosis process(-); PMID 34857398
